Organism: Drosophila melanogaster
Source: Alliance of Genome Resources disease annotations
Evidence codes: IEA electronic annotation

Associated genes (2):
- iav (inactive): implicated via orthology, IEA based on TRPV4 (Hsa)
- nan (nanchung): implicated via orthology, IEA based on TRPV4 (Hsa)

Disease: metatropic dysplasia
A spondyloepimetaphyseal dysplasia characterized by short limbs with limitation and enlargement of joints, usually severe and progressive kyphoscoliosis, severe platyspondyly, and severe metaphyseal enlargement that has material basis in heterozygous mutation in the TRPV4 gene on chromosome 12q24.11.
Identifier: DOID:0111514
Synonyms: metatrophic dysplasia; metatropic dwarfism; metatropic dysplasia 1; metatropic dysplasia type 1
Parent terms: is a autosomal dominant disease; is a spondyloepimetaphyseal dysplasia; is a Dwarfism
